Phenotype: resistance to chemicals: increased (ellipticine)
Species: Saccharomyces cerevisiae S288C
Database: Saccharomyces Genome Database phenotype annotations
Parent terms: is a resistance to chemicals: increased

Genes whose perturbation gives this phenotype (1):
- TOP2 (DNA topoisomerase 2): reduction of function, classical genetics, exhibits elevated resistance to ellipticine compared to wt; similar results with CP-115,953 PMID:9786915
